microRNA set: adenosine deaminase activity (GO:0004000)
Species: Homo sapiens
Database: miEAA, GO Annotations indirect mature

microRNAs (84):
hsa-miR-6733-5p, hsa-miR-7106-5p, hsa-miR-4537, hsa-miR-301a-3p, hsa-miR-548aw, hsa-miR-887-5p, hsa-miR-3666, hsa-miR-3117-5p, hsa-miR-6516-5p, hsa-miR-6086, hsa-miR-3148, hsa-miR-3122, hsa-miR-3689c, hsa-miR-98-5p, hsa-miR-1825, hsa-miR-4728-5p, hsa-miR-130b-3p, hsa-miR-6780a-5p, hsa-miR-6849-3p, hsa-miR-3616-5p, hsa-miR-302c-3p, hsa-miR-6771-3p, hsa-miR-3606-5p, hsa-miR-6788-5p, hsa-miR-5003-3p,
hsa-miR-6883-5p, hsa-miR-6779-5p, hsa-miR-6089, hsa-miR-519b-3p, hsa-miR-1273h-5p, hsa-miR-181b-2-3p, hsa-miR-519a-3p, hsa-miR-30c-1-3p, hsa-miR-4786-5p, hsa-miR-130a-3p, hsa-miR-4793-3p, hsa-miR-6768-3p, hsa-miR-4295, hsa-miR-6799-5p, hsa-miR-548g-5p, hsa-miR-6776-3p, hsa-miR-301b-3p, hsa-miR-454-3p, hsa-miR-30b-3p, hsa-miR-6739-5p, hsa-miR-3913-5p, hsa-miR-34c-3p, hsa-miR-6499-3p, hsa-miR-548x-5p, hsa-miR-4420,
hsa-miR-3190-5p, hsa-miR-3675-3p, hsa-miR-4668-5p, hsa-miR-484, hsa-miR-4684-5p, hsa-miR-573, hsa-miR-3689a-3p, hsa-miR-455-3p, hsa-miR-324-5p, hsa-miR-4753-5p, hsa-miR-520f-3p, hsa-miR-377-5p, hsa-miR-3153, hsa-miR-3926, hsa-miR-548s, hsa-miR-181b-3p, hsa-miR-6785-5p, hsa-miR-30c-2-3p, hsa-miR-548f-5p, hsa-miR-6513-5p, hsa-miR-4795-5p, hsa-miR-1251-3p, hsa-miR-3622a-5p, hsa-miR-1468-3p, hsa-miR-140-5p,
hsa-miR-450a-1-3p, hsa-miR-149-3p, hsa-miR-519c-3p, hsa-miR-497-3p, hsa-miR-548aj-5p, hsa-miR-2681-5p, hsa-miR-3689b-3p, hsa-miR-7703, hsa-miR-144-5p
